Cortical neuron, Undefined
Homo sapiens, CellMarker 2.0

Papers: Mapping cis-regulatory chromatin contacts in neural cells links neuropsychiatric disorder risk variants to target genes. Nature genetics 2019 (PMID 31367015)
Tissue: Undefined
Condition: normal

Marker genes (1):
- CUX1 (cut like homeobox 1): experiment (PMID 31367015)
